Organism: Danio rerio
Source: FishEnrichr library GO Biological Process 2018
Set type: genes annotated to a Gene Ontology biological process

Genes (40):
- crip1 (cysteine rich protein 1)
- hsp70l (heat shock cognate 70-kd protein, like)
- atp6v0d1 (ATPase H+ transporting V0 subunit d1)
- jun (Jun proto-oncogene, AP-1 transcription factor subunit)
- slc30a4 (solute carrier family 30 member 4)
- mt2 (metallothionein 2)
- cox17 (cytochrome c oxidase copper chaperone COX17)
- stc1l (stanniocalcin 1, like)
- atp7a (ATPase copper transporting alpha)
- hsp90aa1
- tap2a (transporter associated with antigen processing, subunit type a)
- slc30a2 (solute carrier family 30 member 2)
- nt5e (5'-nucleotidase, ecto (CD73))
- hsp70
- pcxb (pyruvate carboxylase b)
- slc40a1 (solute carrier family 40 member 1)
- entpd1 (ectonucleoside triphosphate diphosphohydrolase 1)
- slc39a10 (solute carrier family 39 member 10)
- hvcn1 (hydrogen voltage gated channel 1)
- baxa (BCL2 associated X, apoptosis regulator a)
- gadd45ba (growth arrest and DNA damage inducible beta a)
- cat (catalase)
- rad51 (RAD51 recombinase)
- slc30a8 (solute carrier family 30 member 8)
- mtf1 (metal-regulatory transcription factor 1)
- slc39a3 (solute carrier family 39 member 3)
- cdkn1bb (cyclin dependent kinase inhibitor 1Bb)
- entpd2b (ectonucleoside triphosphate diphosphohydrolase 2b)
- trpv6 (transient receptor potential cation channel, subfamily V, member 6)
- slc30a1a (solute carrier family 30 member 1a)
- sod1 (superoxide dismutase 1, soluble)
- entpd2a
- slc31a1 (solute carrier family 31 member 1)
- slc30a5 (solute carrier family 30 member 5)
- sod2 (superoxide dismutase 2, mitochondrial)
- slc11a2 (solute carrier family 11 member 2)
- tcf7l2 (transcription factor 7 like 2)
- cdkn1ba (cyclin dependent kinase inhibitor 1Ba)
- cygb1 (cytoglobin 1)
- pebp1 (phosphatidylethanolamine binding protein 1)

Gene set: response to metal ion (GO:0010038)
